Disease: X-linked retinitis pigmentosa and sinorespiratory infections
Species: Rattus norvegicus
Database: Rat Genome Database disease ontology annotations
Description: A syndrome characterized by retinitis pigmentosa and recurrent respiratory infections with nasal ciliary abnormalities and hearing loss in some patients that has material basis in mutation in the RPGR gene on chromosome Xp11.4.
Identifier: DOID:0112124
Synonyms: primary ciliary dyskinesia-retinitis pigmentosa syndrome; RPSRDF; X-linked retinitis pigmentosa and sinorespiratory infections, with or without deafness
Parent terms: is a X-linked monogenic disease; is a retinitis pigmentosa; is a syndrome; is a Respiratory Tract Infections; is a Deafness
Evidence codes: ISO sequence orthology

Genes annotated directly (2):
- Clcn3 (Cl-/H+ antiporter 3): ISO from OMIM; ISO from ClinVar PMID:24033266
- Rpgr (retinitis pigmentosa GTPase regulator): ISO from CTD; ISO from OMIM; ISO from ClinVar PMID:10932196
